Organism: Canis lupus familiaris
Source: Gene Ontology annotations
Aspect: biological process
Evidence codes: IEA electronic annotation; ISS sequence or structural similarity

Genes annotated directly (1):
- PROC (protein C, inactivator of coagulation factors Va and VIIIa): involved in, ISS; IEA

Genes annotated directly: involved in, IEA (4):
CDH5 CLDN5 ADD1 S1PR2

GO term: positive regulation of establishment of endothelial barrier
Any process that activates or increases the frequency, rate or extent of establishment of endothelial barrier.
Identifier: GO:1903142
Synonyms: up regulation of establishment of endothelial barrier; up-regulation of establishment of endothelial barrier; upregulation of establishment of endothelial barrier
Parent terms: is a positive regulation of endothelial cell development; is a regulation of establishment of endothelial barrier
Regulates: positively regulates establishment of endothelial barrier
